WDR25 (Homo sapiens): relations recorded in curated interaction databases

WDR25 interacts with ACTMAP (IntAct/BioGRID) [PMID 32296183]; AKAP8L (IntAct/BioGRID) [PMID 32296183]; BMP1 (BioGRID) [PMID 33961781]; CCT2 (BioGRID) [PMID 33961781]; CCT7 (IntAct/BioGRID) [PMID 28514442, 33961781]; CNFN (IntAct/BioGRID) [PMID 32296183]; CYSRT1 (IntAct/BioGRID) [PMID 32296183]; DVL3 (IntAct/BioGRID) [PMID 32296183]; FAM168B (IntAct/BioGRID) [PMID 32296183]; FGFR4 (BioGRID) [PMID 33961781]; FHL3 (IntAct/BioGRID) [PMID 32296183]; FOXI1 (IntAct/BioGRID) [PMID 32296183]; FRAS1 (BioGRID) [PMID 33961781]; FTL (BioGRID) [PMID 33961781]; GOLGA6L9 (IntAct/BioGRID) [PMID 32296183]; HNRNPL (BioGRID) [PMID 28611215]; HSF2BP (IntAct/BioGRID) [PMID 32296183]; IGFALS (BioGRID) [PMID 33961781]; IL17RA (BioGRID) [PMID 33961781]; IMPDH1 (IntAct/BioGRID) [PMID 28514442, 33961781]; ITGA5 (BioGRID) [PMID 33961781]; KRT31 (IntAct/BioGRID) [PMID 25416956, 32296183]; KRT34 (IntAct/BioGRID) [PMID 32296183]; KRT40 (IntAct/BioGRID) [PMID 25416956]; KRTAP12-3 (IntAct/BioGRID) [PMID 32296183].
WDR25 interacts with KRTAP15-1 (IntAct/BioGRID) [PMID 32296183]; KRTAP3-1 (IntAct/BioGRID) [PMID 32296183]; KRTAP6-3 (BioGRID) [PMID 32296183]; LAMB1 (BioGRID) [PMID 33961781]; LAMC1 (BioGRID) [PMID 33961781]; LDOC1 (IntAct/BioGRID) [PMID 32296183]; LNX1 (IntAct/BioGRID) [PMID 32296183]; LRFN3 (BioGRID) [PMID 33961781]; LRIG2 (BioGRID) [PMID 33961781]; LRP6 (BioGRID) [PMID 33961781]; MAN2A2 (BioGRID) [PMID 33961781]; MAN2B2 (BioGRID) [PMID 33961781]; MELTF (BioGRID) [PMID 33961781]; MKRN3 (IntAct/BioGRID) [PMID 32296183]; NBPF19 (BioGRID) [PMID 32296183]; NOTCH2NLA (IntAct/BioGRID) [PMID 25416956, 32296183]; NOTCH2NLC (IntAct) [PMID 32296183]; NOTCH3 (BioGRID) [PMID 25356737]; OS9 (BioGRID) [PMID 33961781]; PFDN5 (IntAct/BioGRID) [PMID 32296183]; PLXNA1 (BioGRID) [PMID 33961781]; PNMA1 (IntAct/BioGRID) [PMID 25416956]; PRDM14 (IntAct/BioGRID) [PMID 32296183]; PSME3 (IntAct/BioGRID/HPRD) [PMID 16189514, 32296183]; SLCO1A2 (BioGRID) [PMID 33961781].
WDR25 interacts with TEPSIN (IntAct/BioGRID) [PMID 32296183]; TGOLN2 (BioGRID) [PMID 35696571]; TRIM23 (IntAct/BioGRID) [PMID 25416956]; UBXN11 (IntAct/BioGRID) [PMID 32296183]; ZNF34 (BioGRID) [PMID 32296183].